resistance to chemicals: decreased (hydroxyurea)
Candida albicans SC5314, Candida Genome Database phenotype annotations

Parent terms: is a resistance to chemicals: decreased

Genes whose perturbation gives this phenotype (31):
- RAD53 (serine/threonine/tyrosine protein kinase): null, homozygous diploid, classical genetics PMID:17182857; null, homozygous diploid, classical genetics PMID:38921373
- HOF1 (formin-binding protein): null, homozygous diploid, classical genetics PMID:31940254
- HST3 (NAD-dependent histone deacetylase): null, heterozygous diploid, classical genetics PMID:23417560; null, heterozygous diploid, classical genetics PMID:20601951
- GLC7 (type 1 serine/threonine-protein phosphatase catalytic subunit): null, heterozygous diploid, classical genetics PMID:22542681
- DPB4 (DNA polymerase epsilon noncatalytic subunit): null, homozygous diploid, classical genetics PMID:39207097
- ARP1 (actin-related protein 1): null, homozygous diploid, classical genetics PMID:33363697
- INO80: null, homozygous diploid, classical genetics PMID:35713098
- POL32 (DNA polymerase delta subunit): reduction of function, homozygous diploid, classical genetics PMID:36601868; null, homozygous diploid, classical genetics PMID:36601868
- RTT109 (H3 histone acetyltransferase): null, homozygous diploid, classical genetics PMID:20601951
- WSS1: null, homozygous diploid, classical genetics PMID:37080389; reduction of function, homozygous diploid, classical genetics, phenocopies null mutant PMID:37080389
- HIR1 (Hir1p): null, homozygous diploid, classical genetics PMID:23417560
- HFL1 (DNA polymerase epsilon noncatalytic subunit): null, homozygous diploid, classical genetics PMID:39207097; reduction of function, heterozygous diploid, classical genetics, N-terminal deletion mutant phenocopies null PMID:39207097
- NBN1 (histone acetyltransferase): null, homozygous diploid, classical genetics PMID:18685084
- RAD51 (recombinase): null, homozygous diploid, classical genetics PMID:37080389
- PSY4: null, homozygous diploid, classical genetics PMID:28967545
- PPH3 (phosphoprotein phosphatase PP4 catalytic subunit): null, homozygous diploid, classical genetics PMID:23083206
- DUN1 (serine/threonine protein kinase): null, homozygous diploid, classical genetics PMID:38921373
- SHP1 (protein phosphatase regulator): null, homozygous diploid, classical genetics PMID:22542681
- GIN1 (chromatin-modulating protein): null, homozygous diploid, classical genetics PMID:28183985; null, homozygous diploid, classical genetics PMID:17182857
- RAD9 (chromatin-binding protein): null, homozygous diploid, classical genetics PMID:28183985
- PSY2 (Psy2p): null, homozygous diploid, classical genetics PMID:28967545
- MMS21 (SUMO ligase): null, homozygous diploid, classical genetics PMID:30530734
- ESA1 (NuA4 histone acetyltransferase complex catalytic subunit): null, homozygous diploid, classical genetics PMID:23355007
- MEC1 (protein kinase): null, homozygous diploid, classical genetics PMID:21511048
- SGS1 (ATP-dependent DNA helicase): null, homozygous diploid, classical genetics PMID:21511048
- ULP2 (SUMO protease): null, homozygous diploid, classical genetics, solid YPD medium with 12 mM hydroxyurea PMID:36574460
- CAC2 (Cac2p): null, homozygous diploid, classical genetics PMID:23417560
- SPT7 (SAGA histone acetyltransferase complex subunit): null, homozygous diploid, classical genetics PMID:35350439
- RHT1: null, homozygous diploid, classical genetics PMID:41105619
- STH1: repressible, heterozygous diploid, classical genetics, repressing conditions PMID:35398216
- PTC2 (type 2C protein phosphatase): null, homozygous diploid, classical genetics PMID:20641018
